Organism: Sus scrofa
Source: Gene Ontology annotations
Aspect: biological process
Evidence codes: IBA biological aspect of ancestor; IEA electronic annotation; ISS sequence or structural similarity

Genes annotated directly (2):
- ALOX15 (arachidonate 15-lipoxygenase): involved in, IEA; ISS
- RHOA (ras homolog family member A): involved in, ISS

Genes annotated directly: involved in, IEA (19):
BAG4, NCK1, CSF3, CCL26, FCHSD1, CARMIL1, SNX9, LMOD2, PTK2B, NCK2, CTTN, CCL11, LMOD1, PRKCE, FER, CRACD, NCKAP1, ARF6, FCHSD2

Genes annotated directly: involved in, IBA; IEA (4):
CDC42EP2, BAIAP2L1, CDC42EP5, VASP

Genes annotated directly: involved in, IBA (6):
- CDC42EP4 (CDC42 effector protein 4)
- CDC42EP3 (CDC42 effector protein 3)
- BAIAP2L2 (BAR/IMD domain containing adaptor protein 2 like 2)
- CDC42EP1 (CDC42 effector protein 1)
- C1H15orf62 (chromosome 1 C15orf62 homolog)
- EVL (Enah/Vasp-like)

GO term: positive regulation of actin filament polymerization
Any process that activates or increases the frequency, rate or extent of actin polymerization.
Identifier: GO:0030838
Synonyms: positive regulation of actin polymerization; up regulation of actin filament polymerization; up-regulation of actin filament polymerization; upregulation of actin filament polymerization
Parent terms: is a regulation of actin filament polymerization; is a positive regulation of protein polymerization; is a positive regulation of cytoskeleton organization; is a positive regulation of supramolecular fiber organization
Regulates: positively regulates actin filament polymerization
Child terms with annotated genes: negative regulation of barbed-end actin filament capping (2)
